mitotic DNA integrity checkpoint (GO:0044774)
Danio rerio, FishEnrichr library GO Biological Process 2018

Set type: genes annotated to a Gene Ontology biological process

Genes (11):
hus1 top2a orc1 topbp1 chek2 top2b phkg1b cdc6 stk33 ticrr rad17
